Organism: Rattus norvegicus
Source: Gene Ontology annotations
Aspect: biological process
Evidence codes: IBA biological aspect of ancestor; ISO sequence orthology

Genes annotated directly (3):
- Akt1 (AKT serine/threonine kinase 1): involved in, ISO
- Fzr1 (fizzy and cell division cycle 20 related 1): involved in, IBA
- Cdc20 (cell division cycle 20): involved in, IBA

GO term: positive regulation of anaphase-promoting complex-dependent catabolic process
Any process that activates or increases the frequency, rate or extent of anaphase-promoting complex-dependent catabolic process.
Identifier: GO:1905786
Parent terms: is a positive regulation of proteasomal ubiquitin-dependent protein catabolic process; is a regulation of anaphase-promoting complex-dependent catabolic process
Regulates: positively regulates anaphase-promoting complex-dependent catabolic process
